Curated Gene Ontology annotations of one organism
Evidence codes: ISS sequence or structural similarity

cinnamyl-alcohol dehydrogenase activity (molecular function, GO:0045551)
- CAD1 (Probable cinnamyl alcohol dehydrogenase): enables, ISS

coniferyl-alcohol dehydrogenase activity (molecular function, GO:0050268)
- CAD1: enables, ISS

Organism: Eucalyptus botryoides
